H3K4me1_Brain Mid Frontal Lobe
Homo sapiens, Harmonizome dataset Roadmap Epigenomics Histone Modification Site Profiles

Set type: histone modification site profile
Association: gene-histone modification site profile associations by modification of histone near gene in cell or tissue
Measurement: histone DNA-binding by ChIP-seq

Genes (2639):
NOL11, TROAP, PAK1IP1, GPR139, ZNF616, ZC3HAV1, STK33, BPGM, DHX35, ALG12, TRAPPC11, LYRM4, MRNIP, CENPA, FIBIN, TMEFF2, CDNF, HOXD13, CASP2, SLFN13, POLR1G, ARSA, CDR2L, THBS3, TF,
MMP25, PEX10, ELN, GABRG1, MTFR2, ANKLE2, PTGER1, FKBP15, NPY2R, LIMD2, HCG25, FBXW5, KRT7, TUSC1, MRPS12, C8orf44, LIMK2, ECI1, ASPHD1, BCAS3, MOCOS, PRORP, NME7, ALPL, PATJ,
DDX42, CA3, HS3ST3B1, TYW5, SH3GL2, CEP78, CTU2, MAPKAPK5-AS1, PHOSPHO2-KLHL23, ZFAND4, CDH6, MIR4715, COPS2, KDF1, ID2, PSMD3, REEP6, EPB41L5, FNDC11, LOC493754, CMTM8, ODAD3, CTNS, ZNF438, SFR1,
SLC38A9, CFAP263, OSR2, SNORD26, HPS5, SCN3B, MRPS15, GEMIN7, PLAAT4, PMFBP1, DDAH1, DUS2, TICAM2, NEURL2, SLC16A6, CYRIB, MT1A, SLC6A11, HAND1, ZRANB2, B3GNT8, COL15A1, TTLL5, SFTPC, VWA1,
ATG16L1, BTF3L4, ZNF727, TOMM40L, SRP54, RNF144B, WDR38, GPALPP1, MTBP, NSMCE2, BCAM, MRTFA, ZNF93, LOC646938, BPHL, MIR1179, KIF4A, BCKDHA, DHRS4, MIR4426, EPHA1, CKMT2, CFDP1, CCN2, MIR1248,
DYDC2, POLQ, ZBTB47, NMNAT1, CIB2, SRFBP1, LIMA1, FST, TP53, CRELD2, ZBED6, RNASE4, NFIB, PACSIN3, HSBP1, SCAND3, AIFM3, SLC26A2, SEC23A, PARP6, RARRES1, LARS2, APEH, ZNF284, YIF1B,
SUPT3H, EDNRA, TIGD3, GALM, KDR, SNORD45B, SLC25A11, GRIA4, CLXN, GTF2H3, CHGB, SCGB1C1, PECAM1, BICDL1, LYPD3, RRM2, MSC, ARMH4, CCNA2, AHCY, TRMT5, STING1, NUDT15, ITGA3, MIR4785,
MTIF2, HDAC11, DUSP4, EXOC5, CLDN3, CEP63, HARS2, METTL8, MTHFSD, WDR97, ADAMTS5, SV2C, METTL24, LINC00323, DGKE, P4HA3, RNLS, POU2F2, TTC12, CDK5RAP3, CCBE1, ITIH3, IMMP1L, LOC151484, OFD1,
SP9, MCM3AP, VTI1A, NECAB1, GOLGA1, CIMAP3, GREB1L, HSPE1-MOB4, ECE2, BTBD2, H2AC17, ZIK1, FLJ30679, PRKAA2, MAN1A2, PARPBP, DCHS2, PRKAA1, PHTF2, SNORD27, XPO5, EVI2B, DPCD, TLR2, ARRDC2,
HTR1A, MATN2, SDE2, ZNF784, CRYBA1, ZNF45, LGI1, GALNTL6, HMGN2, SLC18A3, TCERG1L, FAM163B, R3HDM2, CCDC137, SNX31, BOLA1, EIF3K, F5, GBF1, GRPEL1, POLA2, ABCA7, FLT3LG, CAP2, NIFK,
ZEB2-AS1, GATB, ZNF614, ZNF418, LINC00652, COMTD1, MT1DP, NSUN2, ZNF511, GLYATL1, ZMYM4, ABCB4, RIDA, LOC100505622, HBQ1, C11orf68, RPRD1B, FAM76B, HPSE2, CCDC124, PPP1R3D, HAP1, GMPPA, HES5, ERI2,
AP2B1, RPS6KA4, PGAP3, PMS1, SLC6A20, ASAP1, ALDH1A2, CCNB1, SLITRK2, NFATC2IP, TCAF1, MIR3131, MCTS2, RABEPK, TMC5, ROMO1, SEC24D, CLYBL, TICRR, UBAP1, FABP3, GUSBP5, LINC00319, LHFPL4, NOD2,
SPDYA, ING4, FSTL3, CFAP70, ZNF584, NMT2, ZSWIM4, MYMK, DXO, DPP7, NIPAL1, JOSD2, FERRY3, DEDD, DDIT3, WDR74, LINC00471, FTO, PRKAB2, NID1, CASP6, AK8, THADA, DCTN4, NEURL3,
ZDHHC12, GLIPR1L2, DNAJC18, MTHFD1, DENND10, PTPRZ1, PLSCR4, BIK, PSTPIP2, LOC100506384, ST20-MTHFS, MMUT, C11ORF48, CPNE8, ITPRIPL1, PLK1, SGO1, LINC01549, IFIT2, MXD1, MAST1, FUT8, ALOX12, GTF2H1, HMGCL,
ATP5MK, KCTD19, CCDC134, FDPS, CCDC42, FZD10, EIF2AK2, CFAP100, PTGER3, AQP3, SCARNA6, TNFRSF18, CCDC121, DEDD2, UTS2B, PER3, NDUFAF6, ADGRA1, CIAO3, ESR2, NANP, PAX1, MIR4787, LIG1, CCDC180,
TMEM266, SLC2A12, RGS10, SAXO6, SNORD25, GGT1, NUDT8, UBE2Q2, SRRM1, MTA3, TUBGCP2, NT5M, POLR3F, SHC4, VWA5B2, MIR9-1, GJB6, NUDT9, ZNF142, GINS4, DHX30, TCAIM, ARHGEF3, SMARCC2, RIOK1,
SFXN5, AOPEP, ZNF816-ZNF321P, MIR152, TRNAU1AP, EEF1AKMT2, CNTN6, GRK3, KIAA1217, CHRNB4, SLC35D4, MBOAT1, NFIL3, KCNJ13, VPS35, CRPPA, CCSER1, SRRD, ZNF804B, LLPH, PDGFD, HAS2-AS1, RCOR1, ANKS3, ZNF569,
GALK2, BICC1, ALK, CCNG2, CYP24A1, INPP4B, ACTR6, RTL8B, AHSA1, THAP10, TIMM8B, MRPL1, MRPL13, BRD1, TMC2, DNA2, MAP3K10, RBM47, PLAAT2, XPC, MKNK2, DNAL4, MIR3907, PCDH7, SLC35D3,
RMI2, ATP13A2, MCM10, ASMT, MTMR11, TBK1, WDR86, MESP2, H2BC17, ASB16-AS1, NCAPH, POLDIP2, SMPDL3B, HMOX1, MIR596, WARS2, RO60, PPAT, NFE2, ITGB3, SKOR1, C8orf34, ZNF432, ZNF587, UBXN8,
GGN, BMP3, TRABD2A, DNPH1, CPVL, ANKRD31, THYN1, RABGAP1L, DIS3, WDPCP, ZNF622, CFAP52, CR2, ABITRAM, POP7, NPHP3-ACAD11, SNU13, CHAF1B, MPV17, CPLANE2, TLR6, PKN3, METRN, FOXRED1, HDAC1,
WDR5, ACTR3B, ABRAXAS1, RAD21L1, HELZ2, LINC02908, SULT1A2, POU6F1, PEBP4, PRRG4, TEKT1, PCSK1, LSM1, MME, RSPH4A, CHLSN, MPP4, MIR4783, ANGPTL2, DNAJC10, ZSCAN23, GABRA2, PSPN, SMPD4, SLU7,
METTL14, ZFP41, SOX7, RAB4B, LRRCC1, CBX5, CIMIP5, VMA12, FIGNL1, GDF10, LAMA3, VPS33A, SLC31A1, RELL2, HYI, YIF1A, ERC2, DAND5, FAM50B, ZNF384, LEKR1, GMNC, SCRN2, YAE1, PLCXD1,
COL1A2, LOC81691, SNORA70, ELP2, RAB4B-EGLN2, H2AC20, TXNDC5, FHIP1A, FAM110D, MATK, ETFB, AFG2A, MARCHF5, NDUFAF1, ZNF331, MTHFS, SKIC8, DIRAS1, GPR161, LINC01816, GHSR, RIPOR3, LGI2, NOP14, TMEM74B,
MRPL9, FNTA, FAS-AS1, BLOC1S5-TXNDC5, TTLL6, FAM111B, CSPP1, SCLY, SPECC1, GOSR1, SFXN2, ZNF491, ATP9B, GPAT3, CENATAC, DCTPP1, LY96, ZNF248, RANBP3L, LOC100130705, SF3B2, GJA3, BHLHA9, CIDEA, PCBD1,
GLB1L2, RAP1GDS1, CRIPT, PAN2, SPRYD7, N4BP2, BCKDK, PTGS2, NKX3-2, ZNF112, FRMD3, MIR198, CORO6, SHMT2, STK3, ZNF23, TXN, GALNT1, EDEM3, RPL12, THAP12, PLGRKT, C1orf220, ACP1, MRPL12,
SSH3, LINC00612, NPFFR1, ELMOD3, TNFAIP3, LGALS17A, ODAD2, ACSS2, LPCAT1, SLC9A9, HMGXB3, SKA1, JPT2, HMGA2, ZNF829, INPP5F, PIGH, YEATS4, ZNF624, GAB2, GPER1, BMP8A, SNORD18A, SDSL, TMEM106A,
RHBDD1, PRSS33, AP1AR, SCRIB, SLC67A2, CDH15, ZFP64, ANKRD18B, RNU6ATAC, ATAD2B, YBX2, GALR1, PEX11G, SRD5A1, CENPP, ZDHHC6, OSGIN2, FIBP, EPHA5, NR2F6, LHCGR, KHNYN, SNORD65, ATP6V0A2, XRN2,
ELAPOR1, QPCT, SEC11A, MIR17, SPTY2D1, VWDE, FAHD1, PHC1, PCDH8, ERVMER34-1, RAMP3, GLRA4, ALKBH4, PALB2, CDCA4, LOC100499489, ELK1, ZNF234, TIGD5, SLCO1C1, EYA4, SHISA5, ABHD5, PUM3, RAB11A,
ZNF181, MDH1B, TRAPPC12, ODR4, IMPACT, URGCP, SARM1, KIF15, ZNF641, TAF11, LRWD1, APBA3, EXOSC9, HBM, LYRM1, PGD, LIMK1, LOC113230, KCP, PMM2, DNAAF3, ZNF700, MAL2, METTL27, TTF2,
CLN6, BOP1, ATP8B2, SLC22A5, EREG, ZNF148, TMEM171, ADGRG6, FBXL17, HYKK, HMGB1, CUX2, DZANK1, TAF1D, PWP1, ZNF816, HAS2, LOC643923, ZFP30, MIR103A2, NPHP3, TMEM200C, CACNB1, PAPSS2, CENPU,
ASIC4, LOC554223, DGCR6L, SAMD5, MVD, EBPL, MPC1, SPSB4, ZNF32, AVPR1B, FBXO22, GADL1, MIR3911, MX2, C6orf52, LINC02817, TPD52, TRIP6, IGHMBP2, COL8A1, HLA-H, GRAMD1A, EFCAB7, TTC21B, TRAPPC13,
FOXA3, ALG1, ZNF678, PPP1R3E, CCDC43, MIR1469, IFT140, SLIRP, CA11, FLNA, GHR, LRP2, HARS1, MIR31HG, MIR618, ST6GALNAC2, OGFOD3, PDE10A, FNDC4, NHSL1-AS1, PTGDR, H2AC15, UNKL, SLC9A8, INAVA,
SELENOI, RCAN3AS, MAN1B1, CUTC, C5orf52, LRRC59, TACR3, CEP15, AHI1-DT, FBXO3, ALDH1B1, PGAM1, SSC5D, FANCE, COX11, CFTR, CILK1, CDC7, BAHD1, SLC27A2, MIR4755, RELB, FOXH1, EVA1C, TCF24,
MTX3, SGPL1, EIF1AD, MIR1-2, PAICS, CDK5R2, PRXL2A, CRYZ, GNAT1, ETV5, ZCRB1, MIR4761, BPIFB2, DDO, GPX1, ZNF419, ADAMTS12, RPL4, PPP1R42, PIMREG, GPR152, PFKM, SPTBN5, SCN5A, CLPTM1L,
SLC30A9, TRAIP, SRSF12, NOC2L, MRPL32, ALDH3A2, ESRRG, NGDN, GJC3, NAV2, L3MBTL1, PARP4, MIR4657, SH2B1, MIR3684, SYNPR, A1BG-AS1, SEC61B, TMEM53, PLAU, STK17B, GLT8D1, ISL1, SMC6, COA7,
RAC3, NARF, ZNF436-AS1, CHRNA5, LVRN, KCNN2, DENND10P1, HCG4, SLC30A7, RFX6, ABCC13, ANKRD24, FBXL20, ZWINT, EGR4, AGTRAP, HMCN1, ANKRD18DP, HNRNPKP3, LOC100132891, NT5C3B, KCTD20, KLHL40, ADAMTS16, QRSL1,
SHISA2, CYP1B1, TMED1, ACAD8, PRLHR, FAM47E-STBD1, ADCYAP1, CFAP276, PDAP1, LOC728743, PET100, ZNF214, TTK, TIRAP, SLC41A3, BLMH, GEMIN6, BLZF1, TMEM184A, KIF18B, ECH1, ADGRB1, TTC14, PUDP, SIX1,
ULK4, SEPHS1, IFT25, TOR4A, RPL36AL, CENPM, RUSC1-AS1, WIF1, KIF2C, TRIR, ZNF480, AVEN, SLC30A1, BPI, LINC02913, MDFI, OASL, NUDT17, DDX60, KNL1, PPFIA2, DDX27, KCNMB2, POLR2K, TRANK1,
KDM6B, ZNF626, ANKRD2, FAM168B, ZFP36, MIR22, ATG16L2, TDRKH, PUS3, ALKBH3, KCNG1, ZNF485, COP1, BLM, LCLAT1, C8orf33, PLXDC2, ACAD10, COPS8, PPP1R1C, ZNF761, ULBP1, FBLIM1, SRPRA, HARBI1,
GINM1, FAM78A, CFAP90, AGK, PMAIP1, ZSCAN26, RPL13, POLD3, TESK1, USP53, PEPD, CACTIN-AS1, SSR2, ETV4, PRKCQ, H2AC8, MANEAL, ZC3H13, KLHL35, C12orf60, SLC4A4, MSANTD1, GEN1, ALDH6A1, TTLL13,
ATG13, LOC100287010, FLJ45079, GEMIN4, SEH1L, SENP1, SNRNP25, NIPAL2, CLOCK, ARIH2OS, UBE2L6, NOP53, ACOX3, ZNF140, TSPOAP1, TSGA10, SPICE1, GPR135, TRHDE, STOX1, SLIT3, WFDC2, TSLIG2, PIK3AP1, CSNK1G1,
FDX2, LOC284865, ZNF674, TUBD1, SSH2, MFAP1, TBXA2R, TRPC4, HES6, C4orf33, AP5M1, SNORA72, MAP3K20, BLOC1S1, ST8SIA2, RHEBL1, MIR4754, NUP93, NPPA, GRIP1, POLR3K, KCNRG, PUS10, RSPO1, CASC15,
LRAT, SNORD56B, APOBEC3B, RBIS, ZNF546, ZNF260, ZNF623, DGLUCY, LOC100287015, LOC284080, SLC35D1, PCCB, ZNF107, EFNB3, ITSN2, AP3M1, RIMKLA, HIBADH, PHOX2B, PODN, OAS1, TMEM126A, CCDC59, EFCAB12, FKBP3,
CEP72, P2RX1, AQP5, H2AC16, LINC02210, ZNF436, GIPC2, SPC25, WDR35, IGF2BP2, SYT15, MZT1, USP36, PRKCG, SLAMF8, SPMIP8, CETN4P, WNT2, CAVIN4, SDF2L1, MAK16, SRBD1, IFNGR2, BTBD9, GPR160,
PRSS54, IL11RA, PHYHIPL, ALOX5, ANKRD33, FAM171A1, UCP2, CYP4F24P, DUSP12, NKX3-1, GDAP2, CTC1, RGL2, ERCC8, NFKBID, KHDC1, NEIL1, SLC26A8, BRIP1, DOC2GP, MTHFR, MXRA7, KDSR, CDC37L1, FAM193A,
G0S2, RUSC2, POU4F2, SALL2, CMC1, VCPIP1, SPDL1, PRPF4, RPS5, FREM2, CRHBP, FAM131C, MAP3K13, LIN9, DRAM1, RETREG1, ARL5C, PDCD10, ZNF747, GGT5, GPAM, SLC46A2, TMEM143, MLLT6, DPM1,
SCAP, TRERF1, ALX1, PHKA2, PDE4B, LOC646626, VGLL3, NPPC, RTN4IP1, RNF44, MALL, AHNAK, DGKK, LINC00313, CNNM3, FABP7, TPRKB, CHST6, BANF1, WASHC5, LOC100505835, COQ2, ACAD9, ANKRD19P, PLAAT5,
CCDC80, VCPKMT, PDE3A, THNSL1, SPEG, PARVG, AHR, FAM201A, GRIN3A, LINC00597, PICALM, SLCO2A1, SMAGP, KIAA1143, BST2, SORCS1, MMP16, RAMAC, PXT1, ERICH3, REXO4, LGR6, SGMS2, GSTTP2, MAP3K6,
THOC1, ZBTB49, SACK1B, NKX2-2, RAB39A, WDR5B, CEP83, PGM3, PLCE1, TMUB2, IFT20, LPL, PLCD4, PLEKHA7, TJP1, LOC100270804, PIP5K1B, TAMM41, AEBP1, GPR6, FSD1L, KRAS, TFPT, RGS17, CYP26A1,
RHPN1-AS1, ZSCAN29, GBE1, ALYREF, PDX1, LINC01465, STK32B, RPL18, LOC653486, BLOC1S1-RDH5, FAM161A, PCLAF, PACS1, ZNF836, CIMIP6, PHOSPHO2, LOC100129316, LOC100506178, GALNS, TBC1D7, FAM89B, ADAMTS6, NEIL3, WRAP53, TMEM169,
PRKD1, RRM1, IL10RB, CENPL, KLHL1, ITGA4, TIMM17B, LINC00339, EIF6, DLGAP5, TSLIG1, LYAR, CHST8, SPINDOC, PSMA5, TMEM123, ATPAF2, NRF1, BLVRA, TUFT1, ZBTB37, LMF2, HS3ST2, ENO4, PTRH2,
UBE2D4, PARP14, NTNG2, TULP4, ZFP82, NRXN1, RPL26L1, APBA2, PEX1, LOC100130950, CCDC86, CORO2A, PDCD11, RIC1, TUSC2, KCNQ5, HS3ST5, APEX2, KANK1, SHPK, WDR3, MCPH1, ACACA, FES, TNFRSF11A,
PTGER2, PROCA1, ABCG4, MIR1539, BIRC5, TRAPPC2, PSMG3, TATDN3, FBXO27, RCAN3, SPEF2, PRELP, TRMT10B, ERBB2, FBXO17, ATP6V1C2, TRIQK, CNMD, DEPDC1, NUBP1, PTGES, DLX5, CERT1, S100A5, ZSWIM2,
TMEM17, SLF1, TOMM22, CD2BP2, EID3, PIPOX, CCDC142, COMMD4, PHKB, SNORD32A, MRPS26, FAM3A, ANXA1, ATP5PD, WDR27, ZNF143, ZNF20, SERPINH1, HABP4, HSPA14, DDX1, ERC1, KCMF1, DPH6, NAA38,
IPO9, SNORA10, ENO3, KCTD11, PCNT, COL24A1, HHATL, HELB, PRRT1, GPR68, TONSL, FUCA2, TTC39A, LOC100505715, ZNF446, TLN2, BASP1, USE1, DYNLT5, VWA3B, TAF7, DCUN1D2, LRRC41, PPDPF, CD58,
KPNA2, ZNF440, CKAP2L, TMEM11, SPAG7, PPP1R13L, RETSAT, SYNE3, H2AC11, DEPDC1B, CARTPT, HOXD1, SYT11, ARL2BP, LOC150935, CEP131, GRM7, TMEM140, MAMDC2, RSPO3, CPSF4, TIGD6, ANKRA2, LETMD1, APLF,
ACOXL, LOC100131655, RASSF8, SCRG1, RBFA, IGF1, ZNF524, ZNHIT2, CDC26, FLVCR2, PLAT, DNAH1, INPPL1, PALM2AKAP2, ASCL1, BABAM1, CDK2, HAUS5, PENK, USP51, CPED1, GAPVD1, DNAJB1, ZNF763, PACC1,
CEP85L, SPTSSB, FSBP, CCT6A2P, ZNF671, LOC647323, TPR, ANTXR2, HOXB9, FOXF1, INIP, CXCL12, VAV2, ANGPTL5, ZNF165, MAST2, UTP6, STXBP4, GPR12, THSD1P1, BCL10, DDN, PTH2R, PRDX5, LINC00111,
HAGH, SNORD68, GRHL2, EIF3I, EPHX2, PIBF1, SNORA44, DYRK3, CENPH, ELP4, TYW3, FZD2, ISM2, SLEAR, LOC644656, MGC2889, SNORD37, C10orf88, EPSTI1, TNFAIP1, HCG18, ZNF582, CIT, EPOP, SLC17A7,
ALKAL1, CCDC25, CDK5R1, FAM229B, CIP2A, DZIP3, HSD11B2, ACSF2, HCAR1, MIR4792, PITPNB, GALNT17, DLX1, CDR2, MIR93, SNORA27, E2F5, GTF2H5, GDF5, LAMTOR5, ZNF252P-AS1, UNC79, LRTM1, PCED1A, TMEM219,
USP19, ARHGEF26, RBM15B, HDAC3, NIT2, P2RX6P, DYNLL1, TTC28-AS1, FAM184B, CES3, DARS2, SCNN1G, TMEM114, PTGDS, STOML2, DLG1, BKGD, CAVIN2, CCDC177, EXD3, KLHL26, EIF3F, SLX4, RAB2B, VIPAS39,
ELP1, SNORD110, PPHLN1, PPP2R5E, AMT, AKT3, CISD3, ERLIN2, SPATA32, GPR19, RBM48, CDH1, CCDC150, TMEM50B, CFAP91, ARL14EP, SPAG5-AS1, USPL1, IGIP, RASGRP1, DYDC1, NHSL3, ATP1A3, ITPA, EXPH5,
NOC4L, ATXN7L2, TPPP3, FCRLA, FAM222B, ZNF106, RAPGEFL1, SNORA69, MIR3621, TIMM13, CCDC149, CTDNEP1, UTP15, NUPR1, NKIRAS1, SCLT1, ZNF790, TLL2, ROBO3, GLT8D2, ZNF684, ORC2, CDS1, IFITM10, CMPK2,
RNU11, TMEM234, COPG2, AGO3, TNFRSF19, H2BC5, ERI1, H2BC8, H2BC21, RASA2, COCH, LOC100128714, ZNF594, NUFIP1, PSMD5, TRIM44, TMEM267, SERHL, SAP130, KCTD18, UCP1, KCNIP4, ZNF345, CCDC3, ZNF470,
LRRC28, LOC728392, NQO1, MIR497, ACTR2, SLC2A4, TAF12, MCM4, KCNK13, AGPAT2, CNTNAP2, MIR3612, FAM110C, MST1, TGIF2-RAB5IF, PPP2R2C, SULT1C4, PPP2R5D, DGCR5, HOXB13, NCAPG2, DMRT3, SGO2, HS6ST3, CTTNBP2NL,
ZNF230, CTRB1, ARFRP1, DNAAF8, PLIN2, ACO2, ERAL1, COL25A1, COQ9, FNDC1, NAALAD2, SMIM43, MCIDAS, GPR155, HOXC10, CBX8, ZMAT2, HOXA2, FOXL2, NRP1, LOC100506469, IFT54, CBY1, TWF1, FPGS,
C1orf53, WBP11, PHF10, NEGR1, EEF1DP3, ZNF804A, FEZF2, SPACA9, RUNDC3B, DPYSL2, YWHAZ, CHD3, MVB12A, MDGA2, ADD2, CIAPIN1, NMUR1, ANG, BTBD10, GBA1LP, TXNDC12, SNORA52, TMEM132C, ALDOA, VPS4A,
SHISA8, TTC13, SPTBN4, HRAS, QTGAL, HGS, WFDC3, C1QTNF3, ARRDC1, EIF2B4, DHRS3, LOC389705, PPP2R3C, P2RY2, NLE1, HELLS, BOLA3-DT, SNORD115-27, ABRAXAS2, ZDHHC4, SLC43A3, PPP1R3G, FGF10, KCNJ5, IFT56,
MPST, ZNF559-ZNF177, DDX19B, MIR3925, CELF3, ZNF878, CMAHP, ESPN, FKBP11, DTNBP1, POU4F3, RABGGTA, FAHD2B, MOGAT1, PWAR5, SLC26A5, FGF12, SNORD45A, WDR4, SNORD21, SECISBP2, ERICH6B, SNORD4A, SLC22A6, UBLCP1,
HAPLN1, TSPAN15, CARMIL3, SERTM1, ADAP2, PRR5L, ZNF530, NAIF1, MT3, RWDD4, LPIN1, ETNPPL, SLC35G2, SNORA68, SPHK1, C19orf48P, LRRC49, FBN2, ABT1, TMEM208, C20orf96, LIF, CLMP, CHEK1, TLL1,
IFT52, FAM241B, DCLRE1A, ELP5, LOC339807, ZMAT5, MIR497HG, FBXL9P, CRYBG1, LGMN, FBXW9, XPO4, KIAA0825, ZNF274, METTL1, ERLEC1, CHST14, RGR, CEP135, ADPRM, STX8, VPS13B, KCNH8, SPG7, E2F2,
LOC100506474, GCA, FASTKD2, LINC00460, DUOX1, METTL18, SLC9A3, SNORD83B, HPSE, CIBAR1-DT, MYO18A, CCDC13, GPC2, GNG10, RRAGD, SHF, ZBTB8B, DCT, MGAT2, MAPKAPK5, ZNF215, CD93, TRIM67, SLC35F1, MIR324,
NPHP1, GBX1, RBMS2, CAMSAP1, ZKSCAN2, TMT1B, PRKDC, FOXD3, AIRIM, VTI1B, PRELID1, ZNF561, SMC4, DRAXIN, KRT10, TWIST2, LOC286189, MCC, DLG2, RPF2, ACE, SPAG1, UBR7, ZNF579, TCF20,
PTER, GHRLOS, DCTN5, PRPF3, PTGIR, NOXA1, ISG20, NOL4, ELMOD2, PERP, LOC645434, RBM8A, PTPRT, FBXO48, VPS16, C10orf95, DLL3, APOE, FAM181A-AS1, INPP5J, MRPL54, CELF2, DDX47, SNIP1, SLC39A9,
RAB3C, CAPN15, SPACDR, SH2D5, MKI67, NOL9, CPZ, EDC4, CCDC174, LIX1L, ATP6AP2, ZMYND19, PITX3, DLG4, SPCS1, ZNF568, NUSAP1, RAD1, EML5, MBTPS1, FGGY, ESPL1, MOCS3, ALDH3B1, FBXO30,
CADPS, CTNNAL1, ATG4D, VCP, RANBP9, FBLL1, ST20-AS1, PPIH, ING3, SERHL2, HHIP, C15orf40, LOC284395, PIGW, DBF4B, COL14A1, ACTR10, NOL8, COX6A2, YAP1, POMP, TADA3, INA, MYBL1, TRPC3,
SERF2, BCS1L, ME1, IQGAP3, LINGO3, MIR106B, DACT1, BRAP, RARG, SHISA3, NSUN5, FOXQ1, PDGFRL, ITGB3BP, PABPC1L, CHRNB2, SLC38A6, POLH, BRIX1, TOPBP1, SPAG5, ELAVL2, TMEM196, ZNF7, MRPL21,
HIVEP3, FAHD2A, RAVER1, PDCD1LG2, EIF4A3, FAP, SCP2, SEMA4F, POLL, NDUFV3, CMPK1, LINC02897, SCO1, ANKRD6, POP1, BLTP3A, ACADVL, MED6, SNORD116-11, COL13A1, RBL1, FAM163A, DNAH7, ARL3, ANAPC11,
ADPGK, ZNHIT6, NIT1, ACAP2, TXNIP, LOXL1, TMEM250, SCUBE2, CALB1, PLEKHG5, ZNF670, ITIH5, LRSAM1, CENPBD1P, KCNK4, CRISPLD1, ADAM12, NIBAN1, EDIL3, DNAAF11, OBSL1, ZNF354C, NXPH2, CIBAR1, ZNF343,
CCDC15, MIR4453HG, TTL, DRG1, RSL1D1, OCIAD2, PIGU, JCAD, ACY3, HTRA2, AP5Z1, DOCK5, SHANK3, AHI1, TRIM37, VPS37C, TUBE1, MTNAP1, ADAMTS3, EEIG2, ZNF611, DBH, BLOC1S5, NARS2, COMMD10,
SLFN12, EGFEM1P, RSPH3, SRSF9, MIR4256, IFT80, GPSM1, LOC100268168, WDR18, TOP6BL, BRCA1, UBL5, KCNH3, NFE2L3, SOX9, NLGN2, FLJ33534, DCTD, RUBCNL, ZNF502, PODNL1, TMEM97, ANKRD26, SMC2, C1RL,
NEK2, MRPL58, PBK, MACROD1, CISD2, STRADA, IFT43, ZNF607, SLC24A2, MTX1, KCNJ8, ZNF202, CCNF, NHLRC2, RGS9, HPS4, EPHA6, ELOVL3, CROT, SEC61G, UQCC5, C3orf80, SLC24A3, FOXL2NB, MIR1249,
CYP2R1, ZNF670-ZNF695, SNORA71A, ARMH1, FBXO4, MRPL38, SWI5, BTN3A2, PCSK7, SLC26A4, SUSD5, CYP7B1, VPS28, ENDOD1, CNPY2, SNORD100, ZNF235, TBC1D5, FHL2, LIPT1, ARHGEF28, MAP1LC3C, MRM1, YIPF4, UBE4B,
UBL7, BTBD7, NUDCD1, UBALD1, IL17REL, EMSY, XAB2, TLCD3A, TMEM214, COLCA1, TMEM168, ZNF266, SASS6, PPARGC1A, DPP6, MAD2L2, IRX3, NOP2, ATP1A1-AS1, NOTO, MELTF, LHFPL3, CEBPA, ZNF613, WDR55,
MTR, GBX2, ABCA15P, PDZRN4, H2BC10, BRSK1, EYA3, PTPRR, FLRT2, UBA6, CALY, DNAJC15, DBX1, CEP350, STX17, MIS18A, PLXND1, PCGF2, CECR3, PMEL, MIR921, POLR1H, PLCXD3, SOCS1, FANCI,
SAP30BP, TNFSF9, WNT3, SNTG2, LENG1, MIPEP, MAN2C1, VMP1, TRIM59, SNORD46, GALNT3, MATCAP2, C1S, PCDHB1, RPL15, CLPTM1, ASB3, SPHK2, ZNF410, KCNA3, H3-3B, RPS6KB1, MYOCD, SNRPD2, ECM1,
SFRP2, ALKBH1, FAF1, TRIM68, ALG8, RABEP2, COL6A1, NPY, TADA2A, SAV1, MYCBP, VWA3A, ZNF619, MAU2, PCGF3, TMEM186, TMEM209, IGFBP3, STK11IP, KCNC3, USH1G, CYB5D1, MYBBP1A, CTR9, MIR34A,
SRCAP, MAPK9, SLC25A29, PDP1, ODAD4, C11orf71, MIR125B2, SNX8, CLSTN2, SMC5, GFPT1, TMEM132A, ARL16, GON7, NCSTN, ZNF655, DGKG, RPP38-DT, MRPL4, WASHC3, MIR4714, ARB2A, FKBP1B, BRCA2, IARS2,
PTPDC1, SLC60A1, ZNF660, RAET1L, SNX32, EXO1, TPM2, PDZD11, MAP1LC3B2, BORA, NLRP14, GID4, ZNRF2, FETUB, MIOS, AURKB, C18orf32, RGS19, NKX2-8, HSP90AB4P, TXLNB, PROK2, RALYL, MYORG, AP3B2,
TFPI2, CTSH, SIX6, NWD2, DSP, LRRC55, DDX51, RBBP4, GXYLT1, RTN4RL2, LINC00486, COL20A1, RPGRIP1L, THOC5, ERO1B, DGKA, NPR2, PCDH18, RPS7, XRCC2, ZNF76, SNORA64, UBL4A, ZNF559, QPCTL,
TOGARAM2, PTK2, ALAS1, ZNF252P, DDX31, KLHDC7A, SACS, KCTD1, ADK, GDAP1, TRPM3, HAAO, STN1, LINC00482, DHX57, RBMS3, GALNT12, GUCY2D, PKP2, SWT1, BAG4, ERG28, SMC1A, HSD11B1L, SLC30A6,
RAB27B, ANKRD20A8P, MKS1, HTR2A, RTEL1, PDHA1, SFRP1, DNAJC16, MIR4731, SERPIND1, MORN2, ADAM15, LSR, ZNF609, NBR2, RPAP1, ACP5, MIR3936HG, LUZP2, CYB5R1, NAA50, ZNF793, SNORA81, TP53TG1, NBPF1,
WT1, SLC9A3-OT1, TNFAIP8, SNORD64, LRRC36, PARD6B, SNORD74, PRCD, BZW2, CCDC47, CFAP210, DNAL1, LOC100129534, GP9, TOX4, CEP57, ATAD3A, GRK4, ZNF346, AP4E1, RAD18, MYO1D, CD46, MIR128-1, H2BC9,
SERPINB8, LRRN4CL, MGMT, C9orf40, MMS22L, CFAP299, AP5S1, PLXDC1, UQCC3, TXN2, BCL2L12, DNAJC21, MIRLET7I, KLRG2, SDHD, LINC00574, LMAN1, UBE2C, NVL, RBM19, ANAPC4, CSDC2, LOC284933, RASL11A, ZNF528,
DKC1, NTAQ1, POLK, NPAS1, ZNF302, BTBD17, HAUS6, GINS1, FLJ36777, TACO1, TRMT13, ECRG4, GAS5, PRDM6, ARMC3, FOXB1, PIM2, ERN1, LYSMD3, CARMN, RAD54B, FGF5, LINC00235, MIR623, TSPAN2,
NNAT, MIR1908, RNF166, KCND1, PANK1, DKK2, XRCC3, SNORD60, COPS7A, SMIM15, ANLN, WNT3A, CPEB3, LOXL4, PRR16, SNORD103A, NPHP3-AS1, PTGFR, AUP1, BTN3A3, RTEL1-TNFRSF6B, ARHGEF12, GZF1, MYH11, RBSN,
MRPL36, TRAPPC5, APOL6, DIS3L, SAMD1, PLEKHA8, SNHG11, DNAJB5, NSL1, DOCK3, ALG14, TMEM52, TACR1, ZNF570, IWS1, ARL6IP4, CHRDL2, SREK1IP1, BCL7B, FRAS1, LOC100128288, ZCCHC9, RGS5, ENTPD3, OPA3,
TRAPPC2L, CPNE7, CEP295, PRKCSH, TEDC2, ZFP69B, TBR1, CDK10, GOLGA2, PLAAT1, ESRP1, H2BC11, CARD19, SPC24, ADAMTSL1, TTPA, ZNF225, LOC344967, HPGD, PECR, IFT88, TPX2, MMP2, DPY19L3, NECAP1,
HECTD4, FRMPD1, TYMSOS, FITM2, UBE2D3, NUDT6, RACGAP1, LSM3, C1orf115, IER3, SMOC1, ZDHHC8BP, MIR4691, SLC47A1, ORMDL1, TEX30, SNX17, ZSWIM1, SELENOS, STRIP2, ZNF765, CFAP69, ADAMTS20, PLK5, VPS18,
GLMN, HSPE1, DNAH11, ROBO1, TRAPPC1, AOX2P, CEP43, OSGEPL1, MIR936, BDKRB2, PSMA4, LOC221122, FAM156A, LINC02393, CD8A, CDV3, STPG1, ATP6V1E2, MIR551A, TWNK, JPH1, CRMA, MFSD2B, XPA, SH3GL3,
DSC2, ZNF774, NXT1, KCNA1, ABCA9, TUBB3, GALNT14, OSER1, ERLIN1, CENPQ, PKN2, TSPAN31, MDK, CKS2, IL27RA, ENTPD5, LRRN4, ZNF69, ZPR1, LOC284837, CFL1, TNFRSF9, KCNMB4, H1-1, COPB2,
VPS13C, DUSP6, PQBP1, MREG, DUSP2, ZNF442, BCAT1, SEMA6D, CACNB4, ZNF77, ABCA2, DCUN1D3, SERAC1, NUP43, RBM7, LOC440461, GLI4, ITGBL1, DLGAP4, ATG2A, POM121L2, TMEM161B, FCHO2, OIP5, MYBL2,
RBM20, DGKH, VCF1, GTF3C4, P3H4, RIPK1, RASGRF2, FAIM, ZNF425, TIGD7, SLC22A11, LOC729911, SLBP, SNORA61, IQGAP2, GALR2, SNORD58B, PNPLA3, PSMC3IP, ADAMTS19, SVIP, CERKL, RNF167, SNX7, TMEM242,
MOS, SCGB1D2, GPR3, PCDH17, EEF1AKMT3, MEOX2, FLYWCH2, NDUFAF2, RIC8A, ENAH, DISP3, DENND1B, GMEB1, TIMM44, BCL3, ATRNL1, GPR52, ZNF398, SLC27A4, AFG3L1P, UROS, NOVA2, OAZ3, PIGZ, GANAB,
KCNE3, TRAF6, LRRC61, FAM13B, OXLD1, C1orf174, SNORD115-2, LIN7B, GJB2, GCC2, RENBP, SH3TC2, CCDC170, WNT5A, PGAM5, CHMP4A, FOXI2, MIR4429, NHLRC1, ADPRHL1, C5orf34, GUCY1A2, ADRB2, LOC100499484, ERH,
NTN1, GPR61, BBOF1, NUDT16L2P, NPBWR1, SLC6A5, STARD5, MIR100HG, TTI2, C8orf44-SGK3, DUSP1, TET3, RARB, RGS2
